GO term: 3-hydroxy-2-methylbutyryl-CoA dehydrogenase activity
Species: Xenopus laevis
Database: Gene Ontology annotations
Description: Catalysis of the reaction: NAD+ + 2-methyl-3-hydroxybutyryl-CoA = NADH + H+ + 2-methylaceto-acetyl-CoA.
Identifier: GO:0047015
Parent terms: is a oxidoreductase activity, acting on the CH-OH group of donors, NAD or NADP as acceptor
Aspect: molecular function
Evidence codes: IEA electronic annotation

Genes annotated directly (1):
- hsd17b10.L (hydroxysteroid (17-beta) dehydrogenase 10 L homeolog): enables, IEA
